Organism: Mus musculus
Source: Gene Ontology annotations
Aspect: molecular function
Evidence codes: IBA biological aspect of ancestor; IDA direct assay; IEA electronic annotation; ISO sequence orthology; ISS sequence or structural similarity

Genes annotated directly (2):
- Alpl: enables, IDA PMID:41145834; IEA; ISO
- Phospho1: enables, ISS; IBA; IEA; ISO

GO term: phosphocholine phosphatase activity
Catalysis of the reaction: phosphocholine + H2O = choline + phosphate.
Identifier: GO:0052731
Parent terms: is a phosphatase activity
